tumor necrosis factor receptor activity
Rattus norvegicus, Gene Ontology annotations

Combining with tumor necrosis factor, a proinflammatory cytokine produced by monocytes and macrophages, to initiate a change in cell function.

Identifier: GO:0005031
Synonyms: TNF receptor activity; tumor necrosis factor-activated receptor activity
Parent terms: is a death receptor activity
Aspect: molecular function
Evidence codes: IBA biological aspect of ancestor; IDA direct assay; IEA electronic annotation; IMP mutant phenotype; ISO sequence orthology; ISS sequence or structural similarity; TAS traceable author statement

Genes annotated directly (7):
- Eda2r (ectodysplasin A2 receptor): enables, IEA
- Fas (Fas cell surface death receptor): enables, IMP PMID:16154149; IBA; ISO
- Tnfrsf11a (TNF receptor superfamily member 11A): enables, IBA; IEA; ISO
- Tnfrsf18 (TNF receptor superfamily member 18): enables, IEA
- Tnfrsf1a (TNF receptor superfamily member 1A): enables, IEA; ISS; IBA; ISO
- Tnfrsf1b (TNF receptor superfamily member 1B): enables, IDA PMID:12376316; IEA; IBA; ISO
- Tnfrsf4 (TNF receptor superfamily member 4): enables, TAS PMID:2157591; IEA; IBA; ISO
